extrinsic component of cytoplasmic side of plasma membrane (GO:0031234)
Homo sapiens, miEAA, GO Annotations indirect mature

microRNAs (905):
hsa-let-7a-2-3p, hsa-let-7a-5p, hsa-let-7b-5p, hsa-let-7c-3p, hsa-let-7c-5p, hsa-let-7d-5p, hsa-let-7e-5p, hsa-let-7f-5p, hsa-let-7g-3p, hsa-let-7g-5p, hsa-let-7i-5p, hsa-miR-1-3p, hsa-miR-101-3p, hsa-miR-103a-3p, hsa-miR-103b, hsa-miR-105-5p, hsa-miR-106a-5p, hsa-miR-106b-5p, hsa-miR-107, hsa-miR-10a-5p, hsa-miR-10b-3p, hsa-miR-10b-5p, hsa-miR-1183, hsa-miR-1208, hsa-miR-122-5p,
hsa-miR-1224-3p, hsa-miR-1225-3p, hsa-miR-1227-5p, hsa-miR-1228-3p, hsa-miR-1233-3p, hsa-miR-1233-5p, hsa-miR-1237-3p, hsa-miR-124-3p, hsa-miR-124-5p, hsa-miR-1243, hsa-miR-1245b-3p, hsa-miR-1247-3p, hsa-miR-1248, hsa-miR-1249-5p, hsa-miR-1250-3p, hsa-miR-1252-3p, hsa-miR-1253, hsa-miR-125a-3p, hsa-miR-125a-5p, hsa-miR-125b-2-3p, hsa-miR-125b-5p, hsa-miR-126-3p, hsa-miR-1261, hsa-miR-1262, hsa-miR-1267,
hsa-miR-1269a, hsa-miR-1269b, hsa-miR-1273h-5p, hsa-miR-1277-5p, hsa-miR-128-1-5p, hsa-miR-128-2-5p, hsa-miR-128-3p, hsa-miR-1281, hsa-miR-1285-3p, hsa-miR-1285-5p, hsa-miR-1288-3p, hsa-miR-1288-5p, hsa-miR-129-5p, hsa-miR-1293, hsa-miR-1304-3p, hsa-miR-1304-5p, hsa-miR-1306-5p, hsa-miR-130a-3p, hsa-miR-130b-3p, hsa-miR-1324, hsa-miR-133a-3p, hsa-miR-133a-5p, hsa-miR-133b, hsa-miR-134-5p, hsa-miR-1343-3p,
hsa-miR-1343-5p, hsa-miR-135a-5p, hsa-miR-135b-5p, hsa-miR-136-3p, hsa-miR-138-5p, hsa-miR-139-3p, hsa-miR-140-3p, hsa-miR-141-3p, hsa-miR-141-5p, hsa-miR-142-3p, hsa-miR-143-3p, hsa-miR-143-5p, hsa-miR-144-5p, hsa-miR-145-5p, hsa-miR-1468-5p, hsa-miR-146a-5p, hsa-miR-146b-3p, hsa-miR-146b-5p, hsa-miR-148a-3p, hsa-miR-148a-5p, hsa-miR-149-3p, hsa-miR-149-5p, hsa-miR-150-5p, hsa-miR-151a-3p, hsa-miR-152-3p,
hsa-miR-153-5p, hsa-miR-155-3p, hsa-miR-155-5p, hsa-miR-15a-5p, hsa-miR-15b-5p, hsa-miR-16-2-3p, hsa-miR-16-5p, hsa-miR-17-5p, hsa-miR-181a-5p, hsa-miR-181c-5p, hsa-miR-182-5p, hsa-miR-1827, hsa-miR-183-5p, hsa-miR-185-3p, hsa-miR-185-5p, hsa-miR-186-3p, hsa-miR-186-5p, hsa-miR-187-5p, hsa-miR-18a-3p, hsa-miR-18a-5p, hsa-miR-190a-3p, hsa-miR-191-3p, hsa-miR-1910-3p, hsa-miR-1913, hsa-miR-1915-3p,
hsa-miR-192-3p, hsa-miR-192-5p, hsa-miR-193a-3p, hsa-miR-193b-3p, hsa-miR-195-3p, hsa-miR-195-5p, hsa-miR-196a-3p, hsa-miR-1976, hsa-miR-198, hsa-miR-199a-5p, hsa-miR-19a-3p, hsa-miR-19b-3p, hsa-miR-200b-3p, hsa-miR-200b-5p, hsa-miR-200c-3p, hsa-miR-203a-3p, hsa-miR-203b-3p, hsa-miR-204-3p, hsa-miR-204-5p, hsa-miR-205-5p, hsa-miR-2054, hsa-miR-206, hsa-miR-208a-5p, hsa-miR-208b-5p, hsa-miR-20a-5p,
hsa-miR-20b-5p, hsa-miR-21-5p, hsa-miR-211-5p, hsa-miR-2110, hsa-miR-2116-3p, hsa-miR-2116-5p, hsa-miR-214-5p, hsa-miR-215-3p, hsa-miR-215-5p, hsa-miR-216a-5p, hsa-miR-216b-5p, hsa-miR-217-5p, hsa-miR-218-1-3p, hsa-miR-218-5p, hsa-miR-219b-3p, hsa-miR-22-3p, hsa-miR-22-5p, hsa-miR-221-3p, hsa-miR-222-3p, hsa-miR-224-3p, hsa-miR-224-5p, hsa-miR-2276-5p, hsa-miR-2278, hsa-miR-2355-5p, hsa-miR-2392,
hsa-miR-23a-5p, hsa-miR-23b-3p, hsa-miR-23b-5p, hsa-miR-24-1-5p, hsa-miR-24-2-5p, hsa-miR-24-3p, hsa-miR-2467-3p, hsa-miR-25-3p, hsa-miR-25-5p, hsa-miR-2682-5p, hsa-miR-26a-2-3p, hsa-miR-26a-5p, hsa-miR-26b-5p, hsa-miR-27a-3p, hsa-miR-298, hsa-miR-29a-3p, hsa-miR-29b-1-5p, hsa-miR-29b-3p, hsa-miR-29c-3p, hsa-miR-301a-3p, hsa-miR-301b-3p, hsa-miR-302a-3p, hsa-miR-302b-3p, hsa-miR-302b-5p, hsa-miR-302c-3p,
hsa-miR-302c-5p, hsa-miR-302d-3p, hsa-miR-302d-5p, hsa-miR-302e, hsa-miR-302f, hsa-miR-3074-3p, hsa-miR-3074-5p, hsa-miR-30a-3p, hsa-miR-30a-5p, hsa-miR-30b-3p, hsa-miR-30b-5p, hsa-miR-30c-1-3p, hsa-miR-30c-2-3p, hsa-miR-30c-5p, hsa-miR-30d-3p, hsa-miR-30d-5p, hsa-miR-30e-3p, hsa-miR-30e-5p, hsa-miR-31-3p, hsa-miR-31-5p, hsa-miR-3119, hsa-miR-3120-5p, hsa-miR-3122, hsa-miR-3125, hsa-miR-3133,
hsa-miR-3135b, hsa-miR-3137, hsa-miR-3145-3p, hsa-miR-3147, hsa-miR-3148, hsa-miR-3150a-3p, hsa-miR-3152-3p, hsa-miR-3153, hsa-miR-3155a, hsa-miR-3155b, hsa-miR-3157-5p, hsa-miR-3158-5p, hsa-miR-3163, hsa-miR-3166, hsa-miR-3171, hsa-miR-3173-5p, hsa-miR-3175, hsa-miR-3176, hsa-miR-3178, hsa-miR-3182, hsa-miR-3183, hsa-miR-3187-3p, hsa-miR-3187-5p, hsa-miR-3190-5p, hsa-miR-3192-3p,
hsa-miR-3192-5p, hsa-miR-3199, hsa-miR-32-3p, hsa-miR-32-5p, hsa-miR-3202, hsa-miR-320a-3p, hsa-miR-320c, hsa-miR-324-3p, hsa-miR-326, hsa-miR-329-3p, hsa-miR-330-5p, hsa-miR-331-3p, hsa-miR-331-5p, hsa-miR-335-5p, hsa-miR-338-5p, hsa-miR-33a-5p, hsa-miR-33b-5p, hsa-miR-340-5p, hsa-miR-342-3p, hsa-miR-34a-5p, hsa-miR-34b-3p, hsa-miR-34b-5p, hsa-miR-34c-3p, hsa-miR-34c-5p, hsa-miR-3606-3p,
hsa-miR-3613-3p, hsa-miR-3614-5p, hsa-miR-362-3p, hsa-miR-3620-3p, hsa-miR-363-3p, hsa-miR-363-5p, hsa-miR-3646, hsa-miR-3651, hsa-miR-3652, hsa-miR-3654, hsa-miR-3657, hsa-miR-3658, hsa-miR-365a-3p, hsa-miR-365a-5p, hsa-miR-365b-5p, hsa-miR-3662, hsa-miR-3664-5p, hsa-miR-3666, hsa-miR-367-3p, hsa-miR-367-5p, hsa-miR-3671, hsa-miR-3672, hsa-miR-3675-3p, hsa-miR-3678-3p, hsa-miR-3680-3p,
hsa-miR-3685, hsa-miR-3688-3p, hsa-miR-3688-5p, hsa-miR-3689a-3p, hsa-miR-3689b-3p, hsa-miR-3689c, hsa-miR-3689d, hsa-miR-3691-3p, hsa-miR-3692-5p, hsa-miR-3714, hsa-miR-372-3p, hsa-miR-373-3p, hsa-miR-374a-5p, hsa-miR-374c-5p, hsa-miR-375-3p, hsa-miR-376a-3p, hsa-miR-377-3p, hsa-miR-377-5p, hsa-miR-378a-3p, hsa-miR-378a-5p, hsa-miR-378b, hsa-miR-378c, hsa-miR-378d, hsa-miR-378e, hsa-miR-378f,
hsa-miR-378h, hsa-miR-378i, hsa-miR-379-3p, hsa-miR-380-3p, hsa-miR-382-3p, hsa-miR-383-3p, hsa-miR-384, hsa-miR-3910, hsa-miR-3913-5p, hsa-miR-3914, hsa-miR-3916, hsa-miR-3922-3p, hsa-miR-3922-5p, hsa-miR-3924, hsa-miR-3926, hsa-miR-3929, hsa-miR-3934-5p, hsa-miR-3936, hsa-miR-3938, hsa-miR-3940-3p, hsa-miR-3941, hsa-miR-3942-5p, hsa-miR-3974, hsa-miR-410-3p, hsa-miR-411-3p,
hsa-miR-411-5p, hsa-miR-421, hsa-miR-422a, hsa-miR-423-5p, hsa-miR-424-5p, hsa-miR-4252, hsa-miR-4254, hsa-miR-4257, hsa-miR-4258, hsa-miR-4263, hsa-miR-4269, hsa-miR-4271, hsa-miR-4273, hsa-miR-4278, hsa-miR-4279, hsa-miR-4282, hsa-miR-4284, hsa-miR-4287, hsa-miR-429, hsa-miR-4292, hsa-miR-4293, hsa-miR-4295, hsa-miR-4299, hsa-miR-4302, hsa-miR-4308,
hsa-miR-431-5p, hsa-miR-4310, hsa-miR-4313, hsa-miR-4314, hsa-miR-4325, hsa-miR-4326, hsa-miR-4328, hsa-miR-433-3p, hsa-miR-4330, hsa-miR-4418, hsa-miR-4422, hsa-miR-4423-3p, hsa-miR-4423-5p, hsa-miR-4425, hsa-miR-4427, hsa-miR-4430, hsa-miR-4432, hsa-miR-4433a-3p, hsa-miR-4434, hsa-miR-4435, hsa-miR-4436b-3p, hsa-miR-4438, hsa-miR-4446-3p, hsa-miR-4456, hsa-miR-4457,
hsa-miR-4458, hsa-miR-4463, hsa-miR-4466, hsa-miR-4468, hsa-miR-4469, hsa-miR-4470, hsa-miR-4476, hsa-miR-4478, hsa-miR-448, hsa-miR-4480, hsa-miR-4483, hsa-miR-4486, hsa-miR-4492, hsa-miR-4495, hsa-miR-4498, hsa-miR-4499, hsa-miR-449a, hsa-miR-449b-3p, hsa-miR-449b-5p, hsa-miR-449c-5p, hsa-miR-4500, hsa-miR-4502, hsa-miR-4503, hsa-miR-4505, hsa-miR-4508,
hsa-miR-450a-1-3p, hsa-miR-450b-5p, hsa-miR-4510, hsa-miR-4514, hsa-miR-4515, hsa-miR-4516, hsa-miR-4517, hsa-miR-4519, hsa-miR-451b, hsa-miR-452-5p, hsa-miR-4520-2-3p, hsa-miR-4520-3p, hsa-miR-4528, hsa-miR-4529-3p, hsa-miR-4529-5p, hsa-miR-4534, hsa-miR-4537, hsa-miR-454-3p, hsa-miR-454-5p, hsa-miR-455-3p, hsa-miR-4632-5p, hsa-miR-4635, hsa-miR-4639-3p, hsa-miR-4640-5p, hsa-miR-4643,
hsa-miR-4646-5p, hsa-miR-4649-3p, hsa-miR-4653-3p, hsa-miR-4659a-3p, hsa-miR-4659b-3p, hsa-miR-466, hsa-miR-4661-5p, hsa-miR-4662a-5p, hsa-miR-4663, hsa-miR-4666b, hsa-miR-4668-5p, hsa-miR-4669, hsa-miR-4672, hsa-miR-4675, hsa-miR-4676-5p, hsa-miR-4677-5p, hsa-miR-4678, hsa-miR-4680-5p, hsa-miR-4683, hsa-miR-4685-3p, hsa-miR-4685-5p, hsa-miR-4686, hsa-miR-4687-3p, hsa-miR-4689, hsa-miR-4691-5p,
hsa-miR-4692, hsa-miR-4694-3p, hsa-miR-4694-5p, hsa-miR-4695-3p, hsa-miR-4695-5p, hsa-miR-4696, hsa-miR-4698, hsa-miR-4699-5p, hsa-miR-4701-3p, hsa-miR-4701-5p, hsa-miR-4703-5p, hsa-miR-4713-5p, hsa-miR-4714-3p, hsa-miR-4716-3p, hsa-miR-4721, hsa-miR-4722-3p, hsa-miR-4722-5p, hsa-miR-4723-3p, hsa-miR-4724-3p, hsa-miR-4724-5p, hsa-miR-4725-3p, hsa-miR-4725-5p, hsa-miR-4726-3p, hsa-miR-4726-5p, hsa-miR-4728-3p,
hsa-miR-4728-5p, hsa-miR-4731-3p, hsa-miR-4731-5p, hsa-miR-4732-5p, hsa-miR-4738-3p, hsa-miR-4740-3p, hsa-miR-4740-5p, hsa-miR-4741, hsa-miR-4742-5p, hsa-miR-4747-5p, hsa-miR-4753-5p, hsa-miR-4755-3p, hsa-miR-4755-5p, hsa-miR-4762-3p, hsa-miR-4766-5p, hsa-miR-4768-3p, hsa-miR-4771, hsa-miR-4772-3p, hsa-miR-4775, hsa-miR-4776-3p, hsa-miR-4778-3p, hsa-miR-4779, hsa-miR-4786-5p, hsa-miR-4789-3p, hsa-miR-4793-3p,
hsa-miR-4801, hsa-miR-483-3p, hsa-miR-483-5p, hsa-miR-484, hsa-miR-485-5p, hsa-miR-486-3p, hsa-miR-487b-3p, hsa-miR-488-3p, hsa-miR-490-3p, hsa-miR-490-5p, hsa-miR-491-5p, hsa-miR-497-5p, hsa-miR-498-5p, hsa-miR-5001-3p, hsa-miR-5001-5p, hsa-miR-5002-5p, hsa-miR-5006-3p, hsa-miR-500a-3p, hsa-miR-500b-3p, hsa-miR-5010-3p, hsa-miR-5011-5p, hsa-miR-503-3p, hsa-miR-504-3p, hsa-miR-504-5p, hsa-miR-506-3p,
hsa-miR-506-5p, hsa-miR-507, hsa-miR-508-5p, hsa-miR-5089-5p, hsa-miR-509-3-5p, hsa-miR-509-5p, hsa-miR-510-3p, hsa-miR-512-3p, hsa-miR-513a-3p, hsa-miR-513b-5p, hsa-miR-513c-3p, hsa-miR-514a-5p, hsa-miR-5187-3p, hsa-miR-5189-3p, hsa-miR-5189-5p, hsa-miR-518a-5p, hsa-miR-5190, hsa-miR-5191, hsa-miR-5193, hsa-miR-5196-5p, hsa-miR-5197-3p, hsa-miR-519a-3p, hsa-miR-519b-3p, hsa-miR-519c-3p, hsa-miR-519d-3p,
hsa-miR-520a-3p, hsa-miR-520b-3p, hsa-miR-520c-3p, hsa-miR-520d-3p, hsa-miR-520e-3p, hsa-miR-520g-3p, hsa-miR-520h, hsa-miR-522-3p, hsa-miR-526b-3p, hsa-miR-526b-5p, hsa-miR-527, hsa-miR-532-3p, hsa-miR-532-5p, hsa-miR-541-3p, hsa-miR-541-5p, hsa-miR-542-3p, hsa-miR-543, hsa-miR-544a, hsa-miR-548a-3p, hsa-miR-548ac, hsa-miR-548ae-3p, hsa-miR-548ah-3p, hsa-miR-548aj-3p, hsa-miR-548aj-5p, hsa-miR-548am-3p,
hsa-miR-548aq-3p, hsa-miR-548ar-3p, hsa-miR-548as-3p, hsa-miR-548au-3p, hsa-miR-548aw, hsa-miR-548az-3p, hsa-miR-548bb-3p, hsa-miR-548c-3p, hsa-miR-548d-3p, hsa-miR-548e-3p, hsa-miR-548e-5p, hsa-miR-548f-3p, hsa-miR-548f-5p, hsa-miR-548g-5p, hsa-miR-548h-3p, hsa-miR-548j-3p, hsa-miR-548s, hsa-miR-548v, hsa-miR-548x-3p, hsa-miR-548x-5p, hsa-miR-548z, hsa-miR-552-5p, hsa-miR-555, hsa-miR-556-5p, hsa-miR-557,
hsa-miR-5571-3p, hsa-miR-5571-5p, hsa-miR-5580-3p, hsa-miR-5582-3p, hsa-miR-5583-3p, hsa-miR-5584-3p, hsa-miR-5584-5p, hsa-miR-5585-3p, hsa-miR-5586-3p, hsa-miR-5587-5p, hsa-miR-5588-3p, hsa-miR-5589-5p, hsa-miR-564, hsa-miR-568, hsa-miR-5682, hsa-miR-5683, hsa-miR-5690, hsa-miR-5692a, hsa-miR-5693, hsa-miR-5698, hsa-miR-5703, hsa-miR-575, hsa-miR-576-3p, hsa-miR-577, hsa-miR-578,
hsa-miR-5787, hsa-miR-582-3p, hsa-miR-584-5p, hsa-miR-586, hsa-miR-588, hsa-miR-590-3p, hsa-miR-592, hsa-miR-597-5p, hsa-miR-603, hsa-miR-607, hsa-miR-6071, hsa-miR-6083, hsa-miR-6086, hsa-miR-6089, hsa-miR-612, hsa-miR-6127, hsa-miR-6129, hsa-miR-613, hsa-miR-6130, hsa-miR-6131, hsa-miR-6133, hsa-miR-6134, hsa-miR-615-3p, hsa-miR-619-5p, hsa-miR-622,
hsa-miR-623, hsa-miR-624-3p, hsa-miR-625-5p, hsa-miR-628-5p, hsa-miR-631, hsa-miR-633, hsa-miR-634, hsa-miR-640, hsa-miR-642a-3p, hsa-miR-642a-5p, hsa-miR-642b-3p, hsa-miR-642b-5p, hsa-miR-6499-3p, hsa-miR-6500-3p, hsa-miR-6501-3p, hsa-miR-6501-5p, hsa-miR-6504-3p, hsa-miR-6506-5p, hsa-miR-6507-5p, hsa-miR-6508-3p, hsa-miR-6509-5p, hsa-miR-6511a-5p, hsa-miR-6512-3p, hsa-miR-6513-5p, hsa-miR-6514-3p,
hsa-miR-6514-5p, hsa-miR-6516-5p, hsa-miR-652-5p, hsa-miR-654-5p, hsa-miR-655-3p, hsa-miR-658, hsa-miR-661, hsa-miR-665, hsa-miR-671-5p, hsa-miR-6715b-3p, hsa-miR-6715b-5p, hsa-miR-6716-5p, hsa-miR-6720-5p, hsa-miR-6727-3p, hsa-miR-6729-3p, hsa-miR-6730-5p, hsa-miR-6731-5p, hsa-miR-6732-5p, hsa-miR-6733-3p, hsa-miR-6733-5p, hsa-miR-6735-5p, hsa-miR-6736-3p, hsa-miR-6736-5p, hsa-miR-6739-3p, hsa-miR-6739-5p,
hsa-miR-6742-3p, hsa-miR-6745, hsa-miR-6746-5p, hsa-miR-6747-3p, hsa-miR-6748-5p, hsa-miR-6749-3p, hsa-miR-675-3p, hsa-miR-675-5p, hsa-miR-6752-3p, hsa-miR-6756-5p, hsa-miR-6757-3p, hsa-miR-6760-3p, hsa-miR-6760-5p, hsa-miR-6761-5p, hsa-miR-6762-5p, hsa-miR-6763-5p, hsa-miR-6764-5p, hsa-miR-6765-5p, hsa-miR-6766-5p, hsa-miR-6768-3p, hsa-miR-6769a-5p, hsa-miR-6769b-3p, hsa-miR-6769b-5p, hsa-miR-6770-5p, hsa-miR-6771-5p,
hsa-miR-6773-3p, hsa-miR-6776-5p, hsa-miR-6778-3p, hsa-miR-6778-5p, hsa-miR-6779-5p, hsa-miR-6780a-3p, hsa-miR-6780a-5p, hsa-miR-6780b-5p, hsa-miR-6783-3p, hsa-miR-6784-3p, hsa-miR-6785-5p, hsa-miR-6787-3p, hsa-miR-6788-5p, hsa-miR-6790-3p, hsa-miR-6791-3p, hsa-miR-6791-5p, hsa-miR-6792-3p, hsa-miR-6794-3p, hsa-miR-6794-5p, hsa-miR-6797-5p, hsa-miR-6799-3p, hsa-miR-6799-5p, hsa-miR-6800-3p, hsa-miR-6805-5p, hsa-miR-6806-5p,
hsa-miR-6807-5p, hsa-miR-6808-5p, hsa-miR-6811-3p, hsa-miR-6812-3p, hsa-miR-6814-5p, hsa-miR-6816-3p, hsa-miR-6817-3p, hsa-miR-6819-3p, hsa-miR-6821-3p, hsa-miR-6821-5p, hsa-miR-6825-5p, hsa-miR-6828-5p, hsa-miR-6829-3p, hsa-miR-6830-3p, hsa-miR-6832-3p, hsa-miR-6832-5p, hsa-miR-6835-3p, hsa-miR-6836-3p, hsa-miR-6837-5p, hsa-miR-6838-5p, hsa-miR-6840-3p, hsa-miR-6844, hsa-miR-6845-5p, hsa-miR-6847-3p, hsa-miR-6847-5p,
hsa-miR-6849-3p, hsa-miR-6851-5p, hsa-miR-6852-5p, hsa-miR-6858-3p, hsa-miR-6859-5p, hsa-miR-6860, hsa-miR-6861-5p, hsa-miR-6862-3p, hsa-miR-6864-3p, hsa-miR-6865-3p, hsa-miR-6866-5p, hsa-miR-6867-5p, hsa-miR-6869-5p, hsa-miR-6871-3p, hsa-miR-6871-5p, hsa-miR-6872-3p, hsa-miR-6873-5p, hsa-miR-6875-3p, hsa-miR-6876-5p, hsa-miR-6877-3p, hsa-miR-6877-5p, hsa-miR-6878-5p, hsa-miR-6879-3p, hsa-miR-6879-5p, hsa-miR-6880-5p,
hsa-miR-6881-3p, hsa-miR-6881-5p, hsa-miR-6882-3p, hsa-miR-6883-3p, hsa-miR-6883-5p, hsa-miR-6884-5p, hsa-miR-6887-3p, hsa-miR-6888-3p, hsa-miR-6888-5p, hsa-miR-6890-3p, hsa-miR-6892-3p, hsa-miR-6892-5p, hsa-miR-6893-5p, hsa-miR-7-5p, hsa-miR-7106-5p, hsa-miR-711, hsa-miR-7110-3p, hsa-miR-7111-3p, hsa-miR-7112-5p, hsa-miR-7151-3p, hsa-miR-7152-5p, hsa-miR-7153-3p, hsa-miR-7156-5p, hsa-miR-7157-5p, hsa-miR-7158-3p,
hsa-miR-7158-5p, hsa-miR-7159-3p, hsa-miR-7160-5p, hsa-miR-744-3p, hsa-miR-744-5p, hsa-miR-762, hsa-miR-764, hsa-miR-766-3p, hsa-miR-769-3p, hsa-miR-769-5p, hsa-miR-7703, hsa-miR-7843-5p, hsa-miR-7847-3p, hsa-miR-7850-5p, hsa-miR-7853-5p, hsa-miR-7975, hsa-miR-7976, hsa-miR-7977, hsa-miR-8052, hsa-miR-8055, hsa-miR-8057, hsa-miR-8062, hsa-miR-8063, hsa-miR-8064, hsa-miR-8076,
hsa-miR-8077, hsa-miR-8082, hsa-miR-8084, hsa-miR-8085, hsa-miR-8086, hsa-miR-8485, hsa-miR-873-3p, hsa-miR-873-5p, hsa-miR-874-3p, hsa-miR-877-3p, hsa-miR-877-5p, hsa-miR-887-5p, hsa-miR-891a-3p, hsa-miR-892a, hsa-miR-892b, hsa-miR-9-3p, hsa-miR-9-5p, hsa-miR-92a-2-5p, hsa-miR-92a-3p, hsa-miR-92b-3p, hsa-miR-93-3p, hsa-miR-93-5p, hsa-miR-939-3p, hsa-miR-939-5p, hsa-miR-940,
hsa-miR-942-3p, hsa-miR-943, hsa-miR-96-5p, hsa-miR-98-5p, hsa-miR-99b-3p
